pheochromocytomas
Homo sapiens, Harmonizome dataset GeneRIF Biological Term Annotations

Set type: biological term
Association: gene-biological term associations from literature-supported statements describing functions of genes
Measurement: association by literature curation

Genes (35):
- ERBB2 (erb-b2 receptor tyrosine kinase 2)
- AGTR1 (angiotensin II receptor type 1)
- AGTR2 (angiotensin II receptor type 2)
- EPO (erythropoietin)
- EPOR (erythropoietin receptor)
- SDHD (succinate dehydrogenase complex subunit D)
- PRLHR (prolactin releasing hormone receptor)
- PRDM2 (PR/SET domain 2)
- FH (fumarate hydratase)
- IGF1R (insulin like growth factor 1 receptor)
- EPAS1 (endothelial PAS domain protein 1)
- CDKN2A (cyclin dependent kinase inhibitor 2A)
- ADCYAP1 (adenylate cyclase activating polypeptide 1)
- MIR210 (microRNA 210)
- SDHC (succinate dehydrogenase complex subunit C)
- SDHB (succinate dehydrogenase complex iron sulfur subunit B)
- SDHAF2 (succinate dehydrogenase complex assembly factor 2)
- KIF1B (kinesin family member 1B)
- GHRL (ghrelin and obestatin prepropeptide)
- UCN3 (urocortin 3)
- IDH2 (isocitrate dehydrogenase (NADP(+)) 2)
- ADCYAP1R1 (ADCYAP receptor type I)
- VHL (von Hippel-Lindau tumor suppressor)
- IDH1 (isocitrate dehydrogenase (NADP(+)) 1)
- MAX (MYC associated transcriptional regulator X)
- MIR15A (microRNA 15a)
- NF1 (neurofibromin 1)
- STMN1 (stathmin 1)
- PRLH (prolactin releasing hormone)
- DRD2 (dopamine receptor D2)
- MIR16-1 (microRNA 16-1)
- VEGFA (vascular endothelial growth factor A)
- CDKN1B (cyclin dependent kinase inhibitor 1B)
- SCG2 (secretogranin II)
- RET (ret proto-oncogene)
